Organism: Homo sapiens
Source: miEAA, NPInter mature

microRNAs (4):
hsa-miR-548s hsa-miR-588 hsa-miR-3187-3p hsa-miR-148b-3p

microRNA set: KCNMB3
